Organism: Homo sapiens
Source: Harmonizome dataset HPO Gene-Disease Associations
Set type: phenotype
Association: gene-phenotype associations by mapping disease genes to disease phenotypes
Measurement: association by data aggregation

Genes (137):
ABCB11, ABCB4, ACSF3, ACTG2, ADA, ADAM17, AGA, AIRE, AK2, AKR1D1, ALG3, AP1S1, ARX, ATP7A, ATP8B1, BLM, BLNK, BMPR1A, BTD, BTK, C5, CASP8, CD247, CD3D, CD40LG,
CD79A, CD79B, CIITA, COG4, COG6, CPOX, CPT1A, CR2, CYP27A1, CYP7B1, DCLRE1C, DDC, DES, DNMT3B, ECE1, EDN3, EDNRB, ELP1, EPCAM, ETHE1, FOXP3, G6PC1, GALT, GDNF, GLA,
GNS, HEXB, HGSNAT, HMBS, HSD3B7, ICOS, IDS, IGHM, IGLL1, IKBKB, IL21, IL21R, IL2RA, IL2RG, IL7R, ITCH, ITGA6, ITGB4, JAK3, KCNJ1, L1CAM, LCK, LCT, LIPA, LRBA,
LRRC8A, MCM6, MEFV, MEN1, MGME1, MLYCD, MPI, MPV17, MVK, MYO5B, NAGLU, NBN, NCF4, NEUROG3, NME1, NR3C2, NRTN, OPLAH, PCSK1, PHKB, PIGT, PIK3R1, PMM2, PTPRC, RAG1,
RAG2, RECQL4, RET, RFX5, RFX6, RFXANK, RFXAP, SAR1B, SCN11A, SCN9A, SCNN1A, SCNN1B, SCNN1G, SERPING1, SGSH, SI, SKIC2, SKIC3, SLC10A2, SLC12A1, SLC26A3, SLC39A4, SLC46A1, SLC5A1, SLC7A7,
SMAD4, SPINT2, TCF3, TCN2, TMPRSS15, TNFRSF13B, TNFRSF1A, TREH, TTR, TYMP, WAS, ZAP70

Gene list: diarrhea
A gastrointestinal system disease described as the condition of having frequent loose or liquid bowel movements. Acute diarrhea is a common cause of death in developing countries and the second most common cause of infant deaths worldwide. The loss of fluids through diarrhea can cause severe dehydration which is one cause of death in diarrhea sufferers. Along with water, sufferers also lose dangerous amounts of important salts, electrolytes, and other nutrients. There are at least four types of diarrhea: secretory diarrhea, osmotic diarrhea, motility-related diarrhea, and inflammatory diarrhea. (Human Disease Ontology, DOID_13250)
Link: http://compbio.charite.de/hpoweb/showterm?id=HP:0002014
